GO term: gamma-glutamyl-peptidase activity
Species: Drosophila melanogaster
Database: Gene Ontology annotations
Description: Catalysis of the cleavage of a gamma-linked glutamate bond.
Identifier: GO:0034722
Parent terms: is a cysteine-type peptidase activity; is a omega peptidase activity
Aspect: molecular function
Evidence codes: IBA biological aspect of ancestor; IEA electronic annotation

Genes annotated directly (2):
- l(3)72Dp (lethal (3) 72Dp): enables, IEA; IBA
- l(3)72Dr (lethal (3) 72Dr): enables, IEA; IBA
